GO term: leukocyte aggregation
Species: Rattus norvegicus
Database: Gene Ontology annotations
Description: The adhesion of one leukocyte to one or more other leukocytes via adhesion molecules.
Identifier: GO:0070486
Synonyms: immune cell aggregation; leucocyte aggregation; white blood cell aggregation; white corpuscle aggregation
Parent terms: is a leukocyte cell-cell adhesion
Child terms with annotated genes: monocyte aggregation (6); neutrophil aggregation (2); lymphocyte aggregation (5)
Aspect: biological process
Evidence codes: IEA electronic annotation; ISO sequence orthology

Genes annotated directly (1):
- Sema4d (semaphorin 4D): involved in, IEA; ISO

Further genes annotated to more specific terms (13):
Cd44, Spn, Stk10, Msn, Il1b, S100a9, Rac2, Cfh, Cd47, Jam2, S100a8, Thbs1, Bmp7
